GO term: positive regulation of translation
Species: Danio rerio
Database: Gene Ontology annotations
Description: Any process that activates or increases the frequency, rate or extent of the chemical reactions and pathways resulting in the formation of proteins by the translation of mRNA or circRNA.
Identifier: GO:0045727
Synonyms: positive regulation of protein anabolism; positive regulation of protein biosynthesis; positive regulation of protein biosynthetic process; positive regulation of protein formation; positive regulation of protein synthesis; up regulation of protein biosynthetic process
Parent terms: is a regulation of translation; is a positive regulation of gene expression; is a positive regulation of protein metabolic process
Regulates: positively regulates translation
Child terms with annotated genes: positive regulation of translation in response to stress (2); positive regulation of translational elongation (3); positive regulation of translational termination (2); positive regulation of translational initiation (4); positive regulation of mitochondrial translation (3); positive regulation of cytoplasmic translation (3)
Aspect: biological process
Evidence codes: IBA biological aspect of ancestor; IEA electronic annotation; ISS sequence or structural similarity

Genes annotated directly (4):
- guf1 (GTP binding elongation factor GUF1): involved in, IEA
- mif4gdb (MIF4G domain containing b): involved in, IEA
- mif4gda (MIF4G domain containing a): involved in, IEA
- fxr1 (FMR1 autosomal homolog 1): involved in, ISS; IBA

Genes annotated directly: involved in, IBA (6):
- upf3b (UPF3B regulator of nonsense mediated mRNA decay)
- si:ch211-178n15.1 (si:ch211-178n15.1)
- larp1 (La ribonucleoprotein 1, translational regulator)
- larp4aa (La ribonucleoprotein 4Aa)
- larp4b (La ribonucleoprotein 4B)
- upf3a (UPF3A regulator of nonsense mediated mRNA decay)

Genes annotated directly: involved in, ISS (4):
- mettl5 (methyltransferase 5, N6-adenosine)
- pcif1 (phosphorylated CTD interacting factor 1)
- mettl3 (methyltransferase like 3)
- pym1 (PYM homolog 1, exon junction complex associated factor)

Further genes annotated to more specific terms (15):
uqcc2, coa3a, cnbpb, trub2, usp16, smyd5, nck1a, nck1b, zgc:103482, eif5a2, dhx29, cnbpa, lin28ab, dazl, jmjd4
